# RUNX1 30185409 ChIP-Seq HPC Mouse BoneMarrow Leukemia

Organism: Mus musculus
Source: Enrichr library ChEA 2022
Set type: target genes near binding peaks of a transcription factor in ChIP experiments
Resource: https://maayanlab.cloud/chea3/

Genes (2724):
A4galt, Aar2, Aard, Abca1, Abca4, Abca7, Abcb10, Abcb6, Abcc5, Abcd4, Abhd2, Abhd5, Abl1, Ablim1, Abt1, Abtb1, Acacb, Acad11, Acap2, Acat1, Acbd6, Acbd7, Acin1, Aco2, Acot2,
Acot8, Acr, Acsf2, Acsf3, Acsl1, Acss2, Acta1, Actg1, Actr2, Actr3, Acvr2a, Acy1, Adam17, Adam8, Adamts13, Adamts2, Adamts20, Adamts3, Adap1, Adarb1, Adat3, Adcy10, Adcy2, Adcy7, Adcy9,
Adcyap1r1, Add2, Add3, Adgb, Adh5, Adipor1, Adipor2, Adm, Adnp, Adnp2, Adora3, Adrb1, Adrb3, Adrm1, Aebp2, Afap1, Aff1, Aff3, Afg2a, Aftph, Agfg1, Ago1, Ago3, Agrn, Agtpbp1,
Ahctf1, Ahcyl1, Ahcyl2, Ahnak, Ajap1, Ak1, Akap13, Akap5, Akap6, Akap7, Akap8, Akip1, Akr1a1, Aldh3a1, Aldh3a2, Alkbh3, Alkbh7, Alkbh8, Allc, Alox5, Alox5ap, Alpl, Ambra1, Amdhd2, Amot,
Amotl1, Amotl2, Amtn, Amz2, Angptl6, Ankle1, Ankle2, Ankrd1, Ankrd10, Ankrd11, Ankrd12, Ankrd27, Ankrd28, Ankrd33b, Ankrd42, Ankrd50, Ankrd61, Ankrd63, Ankrd9, Anks1b, Anks3, Ano2, Ano6, Anp32a, Anp32e,
Anxa11, Anxa2, Dao, Ap1ar, Ap1m1, Ap1s2, Ap2b1, Ap3m2, Ap4m1, Ap5m1, Ap5s1, Ap5z1, Apbb1ip, Apbb2, Aplp2, Apol6, Apold1, Appl2, Aptx, Arcn1, Arf3, Arfgap2, Arfgap3, Arhgap1, Arhgap11a,
Arhgap17, Arhgap10, Arhgap21, Arhgap23, Arhgap25, Arhgap27, Arhgap28, Arhgap31, Arhgap32, Arhgap33, Arhgap39, Arhgap4, Arhgef10, Arhgef10l, Arhgef12, Arhgef15, Arhgef17, Arhgef26, Arhgef28, Arhgef39, Arid1a, Arid3c, Arid4b, Arid5a, Arih1, Arl14ep,
Arl2bp, Arl4a, Arl6, Arl6ip5, Armc12, Armc3, Armc7, Arpc3, Arpc5l, Arrdc2, Arsg, Artn, Asah1, Asah2, Asap3, Asb1, Asb7, Ascc3, Ascl2, Ascl4, Asic3, Asmt, Asph, Aspscr1, Asxl1,
Atad1, Atad3a, Atad5, Atf5, Atf6, Atf7ip, Atg14, Atg5, Atg7, Atg9a, Atic, Atl1, Atl2, Atm, Atmin, Atn1, Atoh8, Atp13a2, Atp1a1, Atp1b1, Atp1b3, Atp2a3, Atp2b4, Atp6v1c1, Atp6v1e2,
Atp6v1f, Atp7b, Atrnl1, Atxn1l, Atxn2, Atxn2l, Atxn7l3b, Aurkb, Auts2, Avpr1b, Axdnd1, Axin1, Axin2, Azi2, Azin1, B2m, B3gnt7, B3gnt9, B4galt5, B9d1, Bace2, Bag6, Bahcc1, Baiap2, Bambi,
Banf1, Banp, Bard1, Barhl1, Barx2, Basp1, Batf3, Baz1b, Baz2a, Bbc3, Bbip1, Bbs10, Bcam, Bcan, Bcap31, Bcar1, Bcar3, Bcas1, Bckdhb, Bcl10, Bcl2l11, Bcl2l12, Bcl9, Bcl9l, Bcor,
Bcs1l, Bend7, Bglap, Bhlha15, Bid, Bin1, Bin2, Bin3, Birc2, Blcap, Blnk, Bloc1s3, Bmp2k, Bmpr1a, Bmpr1b, Bnip3l, Bod1, Bok, Bola3, Boll, Brd1, Brd2, Brd3, Bricd5, Brms1,
Brpf1, Bscl2, Bsn, Bsx, Btbd10, Btbd9, Btg2, Btnl9, Bysl, C1qtnf9, C2cd2, C5ar1, C5ar2, Cab39l, Cables1, Cacna2d4, Cacng1, Cacybp, Cadm2, Calm1, Calm2, Calu, Camsap2, Capg, Capn13,
Capn3, Capn5, Capn7, Caprin2, Cpb1, Card6, Cars2, Casp2, Casp8, Catsper2, Cbl, Cbln3, Cbr1, Cbx1, Ccar1, Ccbe1, Ccdc12, Ccdc124, Ccdc138, Ccdc17, Ccdc170, Ccdc177, Ccdc3, Ccdc54, Ccdc61,
Ccdc66, Ccdc74a, Ccdc85c, Ccdc86, Ccdc88a, Ccdc88b, Ccl25, Ccm2, Ccnd1, Ccnd3, Ccne2, Ccnf, Ccng2, Ccnh, Ccnj, Ccnt2, Ccny, Ccsap, Cct2, Cct7, Cd151, Cd164, Cd180, Cd247, Cd300a,
Cd300c, Cd300e, Cd34, Cd3d, Cd3e, Cd44, Cd6, Cd68, Cd74, Cd81, Cd82, Cd9, Cd93, Cdan1, Cdc14a, Cdc14b, Cdc20, Cdc23, Cdc34, Cdc42bpb, Cdc42bpg, Cdc42se2, Cdc50a, Cdc50b, Cdc5l,
Cdc6, Cdc7, Cdca2, Cdcp1, Cdh11, Cdh5, Cdhr2, Cdk1, Cdk11b, Cdk19, Cdk5r2, Cdk5rap2, Cdk7, Cdk8, Cdkn2aip, Cdkn2c, Cds1, Cebpa, Cebpg, Cecr2, Cel, Celf3, Celsr1, Cenpv, Cenpw,
Cep152, Cep170, Cep19, Cep192, Cep250, Cep63, Cep72, Cep78, Cfdp1, Cfl1, Cgnl1, Cgref1, Chac1, Chaf1b, Chchd5, Chd2, Chd4, Chd5, Chgb, Chit1, Chka, Chkb, Chmp2a, Chordc1, Chrac1,
Chrdl1, Chrdl2, Chrm4, Chrna10, Chrna2, Chrna9, Chrne, Chst11, Chst15, Chst2, Chtf18, Cilp2, Cimap1c, Cirsr, Cisd2, Ckap2l, Clasp1, Clcc1, Clcn3, Cldn12, Cldn25, Cldn6, Clec16a, Clic3, Clic4,
Clic5, Clint1, Cln5, Cln6, Clock, Clptm1, Clptm1l, Clpx, Clstn1, Clta, Cltc, Cluh, Cmip, Cmpk2, Cmtm4, Cmtm6, Cmya5, Cnbp, Cnih2, Cnih3, Cnksr3, Cnnm2, Cnnm3, Cnot12, Ccr4,
Cnppd1, Cntf, Coa6, Cog2, Col10a1, Col12a1, Col17a1, Col24a1, Col2a1, Col4a1, Col4a2, Col8a2, Colgalt1, Colgalt2, Comp, Comtd1, Coprs, Cops4, Cops7b, Cops8, Copz1, Coq10a, Corin, Coro1c, Cox10,
Cox11, Cox18, Cox20, Cox4i2, Cox5a, Cox6a2, Cox6b1, Cox7a1, Cox7a2, Coxfa4l2, Cp, Cpa1, Cpeb2, Cplx2, Cpn2, Cpne3, Cpne7, Cpsf6, Crb2, Crb3, Crct1, Creb3l1, Crebzf, Creld2, Crem,
Crhr1, Crhr2, Crip3, Crk, Crkl, Crlf2, Crmp1, Crot, Crtam, Crtc1, Cry2, Cryaa, Cryba4, Crygn, Cryzl1, Csad, Csf1r, Csf2ra, Csf3, Csgalnact1, Csgalnact2, Csnk1g1, Csnk1g2, Csnk1g3, Csnk2a1,
Cstf2, Cstf2t, Ctbp1, Ctcf, Ctdsp1, Ctnna1, Ctnnal1, Ctnnb1, Ctnnd1, Ctr9, Ctrb1, Ctsb, Cttn, Cubn, Cul5, Cul9, Cux1, Cxadr, Cxcl5, Cxcr1, Cxcr2, Cxcr3, Cxxc1, Cxxc5, Cyb561,
Cyb561d1, Cyb5d2, Cyld, Cyp26c1, Cyp4b1, Cysltr2, Cystm1, Cyth1, Cyth2, Cyth3, Cyth4, D2hgdh, Daam1, Dab2ip, Daglb, Dapp1, Daw1, Dazap2, Dbndd1, Dbnl, Dcaf8, Dck, Dcp1a, Dctn4, Dctn6,
Ddhd2, Ddit3, Ddx19a, Ddx21, Ddx25, Ddx3x, Ddx41, Ddx46, Ddx5, Ddx51, Ddx55, Ddx56, Deaf1, Decr2, Def6, Def8, Cr2, Dennd2c, Dennd3, Dennd5a, Depdc5, Dera, Derl1, Desi1, Det1,
Dffa, Dgcr6, Dgcr8, Dgkh, Dgkz, Cit, Dhh, Dhrs11, Dhrs3, Dhrs4, Dhrs7, Dhrs7b, Dhx15, Hrh2, Dhx16, Dhx8, Dhx9, Dip2a, Disc1, Dkk4, Dlg1, Dlgap1, Dlgap2, Dll4, Dlx2, Dmbx1,
Dmpk, Dmrta1, Dmrtb1, Dmwd, Dnaaf3, Dnajb1, Dnajb12, Dnajb2, Dnajb7, Dnajb9, Dnajc10, Dnajc16, Dnajc30, Dnajc7, Dnm1, Dnmt3a, Dnttip2, Dock4, Dock7, Dok2, Dok4, Dolk, Dpcd, Dpf1, Dppa4,
Dpy19l3, Dpysl5, Drc8, Drd5, Dse, Dsn1, Dtx3l, Dtymk, Dusp1, Dusp16, Dusp18, Dusp5, Dusp7, Dvl3, Dync2li1, Dyrk1a, Dyrk2, Dzip1, E2f1, E2f8, Eaf1, Eapp, Ears2, Ebag9, Ece1,
Ech1, Eci1, Ect2, Edc4, Edf1, Efhb, Efnb1, Efnb2, Egln3, Egr1, Egr2, Egr3, Egr4, Ehbp1, Ehbp1l1, Ehd1, Ehmt1, Eif2a, Eif3d, Eif3g, Eif3h, Eif4a2, Eif4e, Eif4g2, Eif4g3,
Eif5a, Elac2, Elf1, Elf2, Ell, Ell2, Elmo1, Elmo2, Elovl1, Elovl5, Elovl6, Elp6, Emc10, Emc7, Emilin1, Emilin2, Eml1, Enc1, Entpd1, Ep400, Epc1, Epg5, Epha1, Epha2, Epha4,
Ephb3, Ephb4, Eps8l1, Eral1, Ercc1, Ercc3, Ercc5, Ergic2, Eri2, Ermp1, Ern1, Esyt1, Esyt2, Esyt3, Erf, Etfa, Etv5, Etv6, Evi5, Evpl, Evx1, Exd2, Exo5, Exoc1, Exoc2,
Exoc3, Exoc6, Exosc3, Extl3, Eya1, F2rl2, F2rl3, F5, Fa2h, Fads1, Fads3, Faf2, Fahd2a, Fam110a, Fam111a, Fam114a2, Fam131b, Fam131c, Fam161a, Fam161b, Fam168a, Fam184b, Fam193b, Fam199x, Fam20b,
Fam20c, Fam216a, Fam221a, Fam227b, Fam25a, Fam3c, Fam43a, Fam53a, Fancc, Fance, Far1, Fars2, Fat2, Fbln1, Fbxl15, Fbxl22, Fbxl5, Fbxo10, Fbxo11, Fbxo15, Fbxo17, Fbxo33, Fbxo38, Fbxo48, Fbxo9,
Fbxw7, Fcho1, Fcho2, Fech, Fem1b, Fen1, Fer, Fer1l6, Fgd2, Fgd4, Fgfr3, Fhad1, Fignl1, Filip1l, Fkbp1a, Fkbp2, Fkbp5, Flii, Flna, Flot1, Flt1, Flt3, Flywch2, Fmnl1, Fmnl3,
Fn1, Fnbp1, Fnbp1l, Fnbp4, Focad, Foxd1, Foxf1, Foxk2, Foxl1, Foxs1, Fpgs, Frg1, Frmd5, Frrs1, Fth1, Fubp3, Fuom, FUT10, Fzd5, G3bp2, G6pc3, Gabpb2, Gad1, Gadd45g, Gale,
Galk1, Galm, Galnt10, Gan, Gapdh, Gapvd1, Gas7, Gata2, Gata4, Gatad2a, Gatad2b, Gbx1, Gcc1, Gchfr, Gcsh, Gde1, Gdi2, Get4, Gfm2, Gfod2, Ggct, Ggnbp2, Ggt6, Ghitm, Gins2,
Gins4, Gja10, Gja4, Gjc2, Gjd4, Gk5, Glcci1, Glce, Gle1, Glis1, Glrx, Glrx2, Glrx3, Glrx5, Glt1d1, Glud1, Glyctk, Gmcl1, Gmds, Gmeb2, Gmip, Gmpr, Gnai1, Gnai2, Gnaq,
Gnb2, Gng2, Gnl1, Gnl2, Gnmt, Gnpnat1, Golga1, Golga4, Golga7, Golph3, Gorasp2, Gosr1, Gp1bb, Gp6, Gpatch2l, Gpbp1, Gpn2, Gpr155, Gpr160, Gpr161, Gpr171, Gpr21, Gpr25, Gpr39, Gpr68,
Gpr83, Gpr84, Gpr87, Gprc5c, Gpx3, Gramd1a, Grap, Greb1l, Grhl3, Grik3, Grk5, Grm2, Grpel2, Grtp1, Grwd1, Gsap, Gsc2, Gse1, Gsk3b, Gsx1, Gtf2a1, Gtf2a2, Gtf2e2, Gtf2h4, Gtf2ird2,
Gtf3c5, Gtf3c6, Gtpbp1, Gtpbp3, Ngb, Gucd1, Gucy2c, Gulp1, Gsr, Gxylt1, Gypc, Gzf1, Habp4, Hace1, Hadh, Haus3, Havcr2, Hbp1, Hcfc1, Hcn2, Hdac10, Hdhd2, Hdhd3, Hdlbp, Heatr1,
Hectd1, Hectd2, Hecw2, Helz2, Henmt1, Herc3, Hes1, Hes2, Hexb, Hey2, Hgfac, Hibadh, Hic1, Hic2, Hinfp, Hint1, Hip1, Hip1r, Hipk1, Hipk4, Hira, Hivep1, Hivep2, Hmcn1, Hmg20b,
Hmgcll1, Hmgcs1, Hmgxb3, Hnrnpa2b1, Hnrnpa3, Hnrnpab, Hnrnpf, Hnrnph1, Hnrnpr, Hnrnpul1, Homer3, Hook3, Hoxd1, Hps5, Hs6st1, Hsbp1l1, Hscb, Hsd17b11, Hsf5, Hsp90ab1, Hsp90b1, Hspa8, Hspa9, Hspd1, Htr3b,
Hyal2, Hyls1, Iah1, Iba57, Icam1, Icam4, Id2, Ide, Idh1, Ier2, Ifi30, Ifih1, Ifitm5, Ifnar2, Ifngr2, Ifrd1, Ift20, Ift57, Igf1r, Igf2bp3, Ikbip, Il17ra, Il17rd, Il18bp, Il1r2,
Il20rb, Il21, Il31ra, Il3ra, Il4i1, Il6st, Ilk, Ilkap, Impdh2, Incenp, Ing1, Inhbc, Ino80, Inpp5k, Inppl1, Insr, Ints1, Intu, Ipo5, Ipp, Iqck, Iqgap1, Iqgap2, Iqsec3, Irf2bpl,
Irs1, Irs2, Irx5, Isca1, Ist1, Isy1, Itga2b, Itga4, Itga6, Itgae, Itgb1bp1, Itgb3bp, Itgb6, Itpa, Itsn1, Jmjd1c, Jmjd6, Jph3, Junb, Jund, Kalrn, Kansl1, Kansl1l, Kansl2, Kansl3,
Kat2b, Kat5, Kat6b, Kat8, Kbtbd2, Kcna7, Kcnc1, Kcnd3, Kcnk2, Kcnk6, Kcnk9, Kcnq1, Kcp, Kctd10, Kctd3, Kctd5, Kdm2b, Rbp2, Kdm5c, Kdm6b, Khsrp, Kif13b, Kif18b, Kif21b, Kif26b,
Kif3a, Kif9, Kifap3, Sco1, Klc1, Klf10, Klf11, Klf13, Klf16, Klf5, Klhdc4, Klhdc8a, Klhl12, Klhl21, Klhl25, Klhl7, Mafa, Kncn, Kpna6, Kptn, Kri1, Krt28, Ksr1, Kti12, Ky,
Lactb, Lactbl1, Lama1, Lama3, Lamp1, Lap3, Laptm4b, Larp1, Larp7, Lat, Lats1, Lbr, Lca5, Lcp2, Ldha, Ldhd, Ldlrad2, Ldlrad4, Ldlrap1, Lekr1, Leng8, Letm2, Lfng, Lgals2, Lgalsl,
Lgmn, Lgr5, Lgr6, Lhfpl4, Lhpp, Lhx2, Lhx3, Lhx4, Lhx6, Lifr, Limd1, Limd2, Limk2, Lims1, Lin7b, Lipc, Llgl2, Llph, Lman1l, Lmbrd1, Lmf1, Lmnb1, Lmnb2, Lmod3, Lonp1,
Lonp2, Lonrf1, Lpxn, Sap25, Lrig1, Lrig2, Lrp10, Lrp2bp, Lrpap1, Lrpprc, Lrrc20, Lrrc23, Lrrc24, Lrrc45, Lrrc56, Lrrc61, Lrrcc1, Lrrfip2, Lrrn4cl, Lrsam1, Lsm14a, Lsm2, Lsm5, Luc7l, Luzp1,
Ly6g5b, Ly96, Lyn, Lyrm2, Lyset, Lyst, Lyve1, M6pr, Mad1l1, Mad2l2, Maff, Magi1, Mak16, Maml3, Man2c1, Map1b, Map1lc3a, Map2k3, Map3k12, Map3k14, Map3k3, Map3k7, Map3k8, Map4, Map4k1,
Map6, Map9, Mapk1, Mapk6, Mapk8, Mapkapk2, Mapkapk5, Mapt, Marcksl1, Marf1, Marveld1, Mat2b, Matr3, Pcm1, Mbd2, Mbd3l1, Mbd4, Mbd6, Lpcat4, Mboat2, Mbtps1, Mcat, Mcfd2, Mcl1, Mcm3ap, Mcm6,
Mcmbp, Mcoln1, Mdga1, Mdm2, Mdp1, Med1, Med13l, Med14, Med15, Med26, Med4, Megf6, Meis1, Memo1, Men1, Meox1, Mep1b, Mex3a, Mex3b, Mex3c, Mfap3l, Mfge8, Mfn2, Mfsd11, Mfsd12,
Mfsd2b, Mgme1, Mgrn1, Mgst3, Mical1, Micall2, Micu3, Mier3, Milr1, Mis12, Mis18a, Mki67, Mknk1, Mknk2, Mlec, Mlh1, Mllt10, Mllt3, Mlst8, Atr, Mmadhc, Mmd, Mmd2, Mmp15, Mms22l,
Mnat1, Mnt, Mob3b, Mob4, Mocos, Mgat1, Mgat2, Mogs, Mon1a, Mon2, Mospd3, Mphosph6, Mphosph8, Mpo, Mpp2, Mpv17, Mpzl1, Mr1, Mrap2, Mreg, Mroh2b, Mrpl13, Mrpl15, Mrpl17, Mrpl21,
Mrpl30, Mrpl40, Mrpl48, Mrps23, Mrps25, Mrps26, Mrps7, Mms19, Msantd4, Msh6, Msto1, Mta3, Mtbp, Mtdh, Mtf1, Mtfp1, Mtfr1l, Mtfr2, Mtg1, Mthfr, Mtif2, Mtmr10, Mtmr12, Mtmr2, Mtmr3,
Mtnr1a, Mtrr, Mtss1, Mtx1, Muc13, Muc20, Muc4, Mutyh, Mvb12b, Mvp, Mxra8, Mybpc3, Mycbp2, Mycn, Myh10, Myh9, Myl6, Myl6b, Mylip, Mylk3, Myo10, Myo15b, Myo5c, Myo9b, Myof,
Mypn, Naa20, Naa30, Nab1, Nab2, Nabp2, Nacc2, Naf1, Naglu, Naif1, Nanos3, Nap1l2, Nap1l3, Nap1l4, Napepld, Nasp, Nat10, Nbn, Ncam1, Ncaph, Nccrp1, Ncf1, Nck1, Nckap1, Ncoa4,
Ncor1, Ncor2, Ndc80, Ndfip1, Ndor1, Ndufa13, Ndufab1, Ndufb7, Ndufs7, Necab3, Nedd4, Nedd9, Nek8, Nek9, Neu4, Neurl2, Neurl4, Nf1, Nfasc, Nfe2l1, Nfib, Nfix, Nfkb2, Nfkbia, Nfkbib,
Nfkbiz, Nfx1, Nfyb, Ngly1, Ninj1, Nipa1, Nipa2, Nit2, Nkd1, Nkd2, Nkiras1, Nktr, Nkx2-5, Nkx3-2, Nkx6-2, Nmnat2, Nmt2, Noa1, Myc, Nop2, Nop56, Nos2, Notch1, Notch2, Notch3,
Npb, Npc1, Npepps, Npm1, Npm3, Nptx1, Nr2c2, Nr3c1, Nr4a1, Nr4a2, Nr4a3, Nrarp, Nras, Nrde2, Nrep, Nrgn, Nrip1, Nrip3, Nrm, Nrp2, Nrxn2, Nsf, Nsmaf, Nsmce1, Nsun2,
Nsun4, Nt5c2, Nt5dc1, Ntan1, Nuak1, Nucb2, Nudcd3, Nudt16l1, Nudt3, Nudt8, Nuf2, Nufip2, Nup107, Nup153, Nup210l, Nup35, Nup43, Nup50, Nup54, Nus1, Nutf2, Nvl, Nxpe2, Nxph1, Nxph4,
Nxt1, Nyx, Oaz3, Obscn, Ocel1, Odc1, Odf1, Odf2, Odf2l, Oit3, Onecut3, Oplah, Opn1mw, Opn4, Orc2, Orc5, Osbp, Osbpl8, Osgepl1, Osgin1, Osgin2, Osr2, Ostf1, Ovol2, Oxa1l,
Oxct1, Oxsr1, P2rx1, P2rx7, P2ry2, P4hb, Pabpc1, Pabpc1l, Pacrgl, Pacs1, Pacsin1, Pacsin2, Pak1ip1, Pak4, Pam, Pan3, Papola, Paqr7, Paqr9, Pard3, Pard6b, Parl, Parp11, Parp12, Parp16,
Parp4, Parp6, Parp8, Patz1, Pax4, Pax7, Pbk, Pbrm1, Pcbp1, Pccb, Pcdh1, Pcdh18, Pcdh7, Pcf11, Pcgf5, Pcmt1, Pcmtd1, Pcnp, Pcyox1, Pcyt1a, Pdcd6, Pdcl, Pde10a, Pde2a, Pde4a,
Pde4d, Pde6h, Pde8a, Pdhb, Pdia4, Pdk1, Pdlim1, Pds5b, Pdss1, Pdss2, Pdzk1ip1, Pebp1, Peg10, Peli2, Pepd, Pepf, Pet100, Pex13, Pex14, Pex26, Pex3, Pex6, Pfas, Pfdn1, Pfdn2,
Pfkp, Pfn1, Pgam2, Pgam5, Pgap2, Pgc, Ggt1, Pgk1, Pgls, Pglyrp1, Pgp, Pgrmc2, Phactr4, Phf12, Phf13, Phf20, Phf21a, Phf21b, Phf3, Phgdh, Phip, Phlda1, Phlda3, Phlpp1, Phospho1,
Phtf1, Pias3, Piezo1, Pigl, Pign, Pigv, Pigw, Pih1d1, Pik3cb, Pik3cd, Pik3r2, Pik3r3, Pim1, Pim2, Pim3, Pin4, Pip4k2a, Pip4k2b, Pisd, Pitrm1, Pja2, Pkd1l3, Pak1, Pkp4, Plag1,
Plbd1, Plcg1, Plcg2, Plcl2, Plekha1, Plekhf1, Plekhg2, Plekhg6, Plekhj1, Plekhm1, Plekho1, Plin2, Plk4, Plod3, Plp2, Plvap, Plxna1, Plxna2, Plxnc1, Pmel, Pmpca, Pnma1, Pnma2, Pno1, Pnpla1,
Pnpla7, Pnpo, Podnl1, Podxl, Podxl2, Pofut2, Pold1, Pold2, Pold3, Poldip3, Polg, Polg2, Poln, Polr2a, Polr2d, Polr2e, Polr2j, Pom121, Pop4, Pou2f2, Pou3f2, Ppa2, Ppargc1a, Ppef2, Ppfia4,
Ppib, Ppif, Ppih, Ppil2, Ppil3, Ppm1f, Ppm1g, Ppp1cb, Ppp1r11, Ppp1r12a, Ppp1r12c, Ppp1r13b, Ppp1r14c, Ppp1r15b, Ppp1r18, Ppp1r21, Ppp1r35, Ppp2ca, Ppp2r3c, Ppp2r5a, Ppp2r5c, Ppp3cb, Ppp3cc, Ppp3r1, Ppp6r3,
Pramel12, Prcc, Prdm14, Prdm15, Prdm2, Prdm6, Prdm8, Prdx6, Prepl, Prex1, Prf1, Prkab1, Prkaca, Prkacb, Prkag1, Prkca, Prkcd, Prkce, Pkd1, Prmt7, Prmt8, Proc, Prodh, Prokr2, Proz,
Prpf18, Prpf38a, Prpf39, Prpf40a, Prpf4b, Prps1, Prps1l1, Prr3, Prr5l, Prrc2b, Prrg2, Prrt4, Prss16, Prss23, Cap1, Prtg, Psapl1, Psip1, Psmb2, Psmb4, Psmc3, Psmd1, Psmd13, Psmd7, Pspc1,
Psrc1, Pstpip2, Ptbp1, Ptcd3, Ptch1, Ptch2, Ptdss2, Ptk2b, Ptma, Ptpn1, Ptpn11, Ptpn12, Ptpn18, Ptpn2, Ptpn6, Ptprc, Ptprg, Pttg1ip, Pwwp2b, Pxdn, Pmp22, Pxn, Tns1, Pygo2, Pyroxd1,
Qrich1, Qrsl1, Qser1, Qtman, Qtrt1, R3hdm4, R3hdml, Rab10, Rab11a, Rab11fip4, Rab14, Rab17, Rab20, Rab23, Rab26, Rab27a, Rab31, Rab33b, Rab3gap2, Rab42, Rab4a, Rab4b, Rab6a, Rab8a, Rabepk,
Rabgap1l, Rabgef1, Rabggtb, Racgap1, Rad23a, Rad23b, Rad52, Raf1, Rai14, Ralb, Ralbp1, Ralgapa2, Ralgds, Ralgps1, Ralgps2, Ranbp2, Ranbp6, Ranbp9, Rap1b, Rap1gap, Rap2a, Rap2b, Rapgef6, Raph1, Rara,
Rasa1, Rasa2, Rasgef1b, Rasip1, Rassf2, Rassf3, Rbm15b, Rbm18, Rbm19, Rbm24, Rbm38, Rbm43, Rbm46, Rbm48, Rbm4b, Rbp1, Rbpj, Rbpms, Rcn1, Rcc1, Rchy1, Rd3, Rdh12, Rdh14, Rdm1,
Recql5, Reep1, Reep3, Reep6, Reln, Relt, Rfc4, Rfesd, Rffl, Rfx3, Rfx5, Rgcc, Rgl2, Rgma, Rgp1, Rgs10, Rgs2, Rhbdd3, Rhbg, Rhd, Rheb, Rhob, Rhof, Rhog, Ric8b,
Riok2, Ripk2, Ripk3, Rlf, Rlim, Rln1, Rmi1, Rmi2, Rnaseh2a, Rnf111, Rnf115, Rnf125, Rnf13, Rnf138, Rnf141, Rnf144a, Rnf144b, Rnf145, Rnf149, Rnf151, Rnf19b, Rnf216, Rnf34, Rnf44, Rnh1,
Rock1, Rock2, Rogdi, Ror1, Ror2, Rp9, Rpia, Rpl10a, Rpl13, Rpl13a, Rpl21, Rpl26, Rpl31, Rpl32, Rpl37, Rpl3l, Rpl7a, Rpn2, Rpp14, Rprd2, Rps15a, Rps26, Rps27l, Rps29, Rps4l, Rps6ka1,
Rps6ka2, Rps8, Rrad, Rragc, Rras2, Rreb1, Rrh, Rrp1, Rrp12, Rrp8, Rsl1d1, Rsph9, Rsrc1, Runx3, Rwdd3, Rxfp4, Rxra, Rybp, S100z, S1pr4, S1pr5, Saa4, Sac3d1, Sack1f, Sack1h,
Sacm1l, Sacs, Safb, Sall3, Samd1, Samhd1, Samm50, Sap30, Sar1a, Sart3, Sash1, Sav1, Saxo6, Sbno1, Sbno2, Scaf8, Scarf2, Scfd1, Scn11a, Scn4a, Scrib, Scyl1, Scyl3, Sdcbp2, Sdf2,
Sdhaf1, Sdhb, Sec14l1, Sec31a, Sec61a1, Sec61b, Secisbp2, Sema4a, Sepsecs, Serinc5, Serp2, Serpinb12, Serpine1, Serpini1, Sertad1, Sertad2, Sertad3, Sesn1, Sesn2, Setd2, Setd3, Setd5, Setdb1, Setmar, Setx,
Sez6l, Sf3a2, Sf3a3, Sfr1, Sftpb, Sfxn1, Sfxn5, Sgms1, Sgsh, Sgsm3, Sh2b3, Sh2d3c, Sh3bp2, Sh3bp4, Sh3gl1, Sh3gl3, Sh3glb1, Sh3pxd2a, Sh3tc1, Sharpin, Shc3, Shisa5, Shkbp1, Shmt1, Shprh,
Shq1, SIGLEC5, Sik1, Sipa1l2, Sit1, Six5, Skil, Sla2, Slain2, Slc12a4, Slc13a4, Slc16a13, Slc16a4, Slc17a2, Slc18a2, Slc18b1, Slc19a1, Slc19a3, Slc20a1, Slc22a6, Slc25a13, Slc25a15, Slc25a19, Slc25a20, Slc25a26,
Slc25a28, Slc25a30, Slc25a31, Slc25a32, Slc25a33, Slc25a39, Slc25a4, Slc25a40, Slc26a8, Slc28a2, Slc29a3, Slc2a1, Slc2a10, Slc2a3, Slc30a1, Slc30a9, Slc31a1, Slc35a1, Slc35b2, Slc35d2, Slc35e1, Slc35e3, Slc35e4, Slc36a2, Slc37a4,
Slc38a1, Slc38a10, Slc38a8, Slc39a13, Slc3a2, Slc41a2, Slc44a2, Slc44a3, Slc45a1, Slc45a4, Slc46a2, Slc4a1, Slc4a11, Slc4a3, Slc5a1, Slc6a3, Slc6a4, Slc6a7, Slc6a9, Slc7a6os, Slc7a7, Slc9a1, Slc9a5, Slc9a9, Slco4a1,
Slit1, Slmap, Slx1b, Smad3, Smad4, Smad6, Smarca4, Smarcc2, Smarcd2, Smarcd3, Smchd1, Smdt1, Smg9, Smim13, Smim17, Smim19, Smndc1, Smu1, Smug1, Smurf2, Snapc2, Snapin, Snrpe, Snx11, Snx14,
Snx15, Snx17, Snx29, Snx8, Snx9, Soat1, Sobp, Socs1, Sod1, Sod2, Xdh, Sos1, Sos2, Sost, Sox11, Sox17, Sox18, Sox7, Sox9, Sp4, Spag1, Spata24, Spatc1, Spc24, Spdef,
Spen, Spg21, Sphk2, Spink4, Spns2, Spon1, Spop, Spp2, Sppl3, Sprtn, Spry2, Sptan1, Sptb, Sptbn1, Sqle, Src, Srcap, Add1, Srebf2, Srgap2, Srl, Srp14, Srp72, Srpk1, Srrm2,
Srsf11, Srsf9, Ssbp1, Ssbp2, Ssna1, Ssr1, Sstr1, Sstr3, St3gal1, St3gal2, St3gal3, St6galnac3, St6galnac5, St7, Stam2, Stambp, Stambpl1, Stard3, Stard9, Stat2, Stk25, Stk38, Stmn1, Stoml2, Ston2,
Stox1, Strip1, Strn, Stub1, Stxbp5, Styk1, Styx, Sub1, Suclg1, Sugt1, Sulf1, Sumf1, Sun1, Supv3l1, Surf6, Suz12, Swap70, Syce1l, Syf2, Sync, Syncrip, Syndig1l, Syne3, Syngap1, Synj2,
Synpo, Tab1, Tac4, Taco1, Taf10, Taf13, Taf1a, Taf1c, Taf1d, Taf6l, Tal1, Tanc1, Tango6, Tapt1, Tas1r3, Tatdn2, Tatdn3, Tax1bp1, Tbata, Tbc1d1, Tbc1d14, Tbc1d7, Tbc1d9b, Tbk1, Tbl1x,
Tbp, Tbpl1, Tbx21, Tcf12, Tcf21, Tcf7l2, Tcfl5, Tcirg1, Tdrd1, Tdrd3, Tdrd6, Tead1, Tead2, Tecpr1, Tesk1, Tet3, Tex14, Tex2, Tex29, Tfap4, Tfdp1, Tfdp2, Tfg, Tfip11, Tfr2,
Tfrc, Tgfbr1, Tgif2, Tgm2, Thap1, Thbs1, Thoc1, Thoc3, Thoc5, Thoc6, Ticam1, Tigd2, Timcc, Timm10b, Timm22, Timm23, Timm50, Tinf2, Tjp1, Tjp2, Tjp3, Tk1, Tlcd1, Tle1, Tle6,
Tln1, Tlx1, Tm2d3, Tm4sf20, Tm7sf2, Tm7sf3, Tm9sf4, Tmbim1, Tmbim6, Tmc1, Tmc4, Tmed10, Tmem107, Tmem116, Tmem121, Tmem123, Tmem132b, Tmem14c, Tmem150a, Tmem161a, Tmem161b, Tmem163, Tmem167b, Tmem170b, Tmem201,
Tmem204, Tmem212, Tmem223, Tmem229b, Tmem230, Tmem38b, Tmem44, Tmem50b, Tmem62, Tmem65, Tmem70, Tmem86a, Tmem88, Tmem89, Tmf1, Tmod3, Tmpo, Tmprss13, Tmprss9, Tnfaip3, Tnfaip8, Tnfrsf17, Tnfrsf9, Tnks, Tnks2,
Tnp2, Tnpo2, Tnpo3, Tnrc18, Tnrc6a, Tnrc6b, Tnrc6c, Tns3, Tns4, Tom1, Tomm20, Tomm40, Tomm6, Tomm7, Tonsl, Top2b, Tor1aip1, Tor1aip2, Tox4, Tpcn1, Tpcn2, Tpm2, Tpp1, Tppp3, Tpra1,
Tpst2, Traf5, Traf7, Trafd1, Trak1, Tram1, Tram2, Trap1, Trappc10, Trappc11, Trappc3, Trerf1, Triap1, Trim11, Trim17, Trim24, Trim27, Trim32, Trim35, Trim39, Trim41, Trim62, Trim66, Trim8, Trim9,
Trip4, Troap, Trpm1, Trps1, Trpv2, Tsc2, Tsc22d2, Tsc22d3, Tsfm, Tsg101, Tsks, Tsnaxip1, Tspan12, Tspan14, Tspan17, Tspan18, Tspan2, Tspan4, Tspan9, Tsr1, Tssc4, Tst, Ttbk2, Ttc21b, Ttc24,
Ttc3, Ttc32, Ttc33, Ttc39b, Ttc7b, Ttc9, Ttc9b, Ttc9c, Ttf2, Ttll11, Ttyh3, Tubb2a, Tubb3, Tubb4b, Tubgcp4, Tufm, Tulp3, Tusc1, Tusc3, Twsg1, Txndc11, Txndc2, Txnl4b, Tyk2, U2af2,
Uaca, Ubald1, Ubald2, Ubap1, Ubc, Ube2b, Ube2e3, Ube2f, Ube2g2, Ube2j2, Ube2k, Ubiad1, Ubox5, Ubp1, Ubr5, Ubxn4, Uchl1, Ucp2, Ufl1, Ufsp1, Ugcg, Uggt1, Ulk1, Ulk4, Umps,
Unc119, Unc119b, Unc13a, Ung, Usf1, Usp1, Usp12, Usp13, Usp18, Usp3, Usp34, Usp36, Usp40, Usp42, Usp53, Usp6nl, Usp7, Usp8, Uspl1, Utp23, Utrn, Uvrag, Uvssa, Vamp1, Vamp5,
Vangl1, Vcf1, Vcl, Vdac2, Vegfa, Vegfc, Vezf1, Vgll4, Vil1, Vill, Vps13d, Vps29, Vps37b, Vps52, Vwa2, Wars2, Was, Wbp2, Wdfy2, Wdfy3, Wdfy4, Wdr18, Wdr19, Wdr24, Wdr27,
Wdr35, Wdr37, Wdr41, Wdr43, Wdr44, Wdr45b, Wdr5b, Wdr70, Wdr82, Wdsub1, Wee1, Wfdc2, Wfikkn1, Wipi1, Wnk4, Wnt2, Wnt3, Wnt7a, Wnt7b, Wscd1, Wwc1, Wwc2, Wwtr1, Xbp1, Xkr8,
Xkr9, Xpc, Xpnpep1, Xrcc4, Xrn1, Xrn2, Xtbd1, Xxylt1, Yap1, Yars2, Yes1, Yipf2, Yjefn3, Ypel1, Ythdc2, Ywhag, Ywhah, Ywhaq, Ywhaz, Yy2, Zap70, Zbtb16, Zbtb18, Zbtb2, Zbtb20,
Zbtb37, Zbtb44, Zbtb7a, Zbtb7b, Zbtb9, Zc2hc1c, Zc3h12a, Zc3h7a, Zc3h7b, Zc3h8, Zc3hav1l, Zdhhc11, Zdhhc12, Zdhhc20, Zdhhc3, Zdhhc9, Zeb1, Zfand5, Zfat, Zfp1, Zfp3, Zfp36l1, Zfp36l2, Zfp41, Zfpm1,
Zfpm2, Zfyve1, Zg16, Zhx2, Zkscan8, Zmat4, Zmiz1, Zmym4, Zmynd11, Zmynd12, Zmynd8, Znfx1, Znhit2, Zranb1, Zscan20, Zscan21, Zswim4, Zw10, Zwilch, Zzz3

Study: PMID:30185409
